Organism: Mus musculus
Source: miEAA, GO Annotations indirect mature

microRNAs (4):
mmu-miR-465b-3p mmu-miR-465c-3p mmu-miR-133b-3p mmu-miR-465a-3p

microRNA set: extraocular skeletal muscle development (GO:0002074)
